# Vagus_nerve

Organism: Homo sapiens
Source: Enrichr library Jensen TISSUES
Set type: genes or proteins expressed in a tissue or cell type
Resource: http://tissues.jensenlab.org/

Genes (29):
- ADAM8 (ADAM metallopeptidase domain 8)
- B4GALNT2 (beta-1,4-N-acetyl-galactosaminyltransferase 2 (SID blood group))
- CARTPT (CART prepropeptide)
- CCKAR (cholecystokinin A receptor)
- CCL28 (C-C motif chemokine ligand 28)
- CGA (glycoprotein hormones, alpha polypeptide)
- CHAT (choline O-acetyltransferase)
- CHRNA4 (cholinergic receptor nicotinic alpha 4 subunit)
- CNR1 (cannabinoid receptor 1)
- CRH (corticotropin releasing hormone)
- FOS (Fos proto-oncogene, AP-1 transcription factor subunit)
- GAST (gastrin)
- HCRT (hypocretin neuropeptide precursor)
- HTR1A (5-hydroxytryptamine receptor 1A)
- MC4R (melanocortin 4 receptor)
- MYCBP2 (MYC binding protein 2)
- NTS (neurotensin)
- OXT (oxytocin/neurophysin I prepropeptide)
- P2RX3 (purinergic receptor P2X 3)
- PHOX2B (paired like homeobox 2B)
- PNMT (phenylethanolamine N-methyltransferase)
- POMC (proopiomelanocortin)
- RARS1 (arginyl-tRNA synthetase 1)
- SHPK (sedoheptulokinase)
- SLC18A3 (solute carrier family 18 member A3)
- SNCA (synuclein alpha)
- SST (somatostatin)
- TH (tyrosine hydroxylase)
- TRPA1 (transient receptor potential cation channel subfamily A member 1)
